# GOMF_PHOSPHOLIPID_SCRAMBLASE_ACTIVITY

Organism: Homo sapiens
Source: MSigDB 2026.2.Hs, GO molecular function

phospholipid scramblase activity

Members (23):
ANO3, ANO4, ANO6, ANO7, ANO9, ATG9A, ATG9B, CLPTM1L, PLSCR1, PLSCR2, PLSCR3, PLSCR4, PLSCR5, SERINC2, SERINC3, SERINC5, TMEM41B, TMEM63B, VDAC2, VMP1, XKR4, XKR8, XKR9

Exact source: GO:0017128
